GO term: RNA polymerase II cis-regulatory region sequence-specific DNA binding
Species: Candidozyma auris
Database: Gene Ontology annotations
Description: Binding to a specific upstream regulatory DNA sequence (transcription factor recognition sequence or binding site) located in cis relative to the transcription start site (i.e., on the same strand of DNA) of a gene transcribed by RNA polymerase II.
Identifier: GO:0000978
Parent terms: is a RNA polymerase II transcription regulatory region sequence-specific DNA binding; is a cis-regulatory region sequence-specific DNA binding
Aspect: molecular function
Evidence codes: IEA electronic annotation

Genes annotated directly (3):
- B9J08_001300: enables, IEA
- B9J08_002912: enables, IEA
- B9J08_004661: contributes to, IEA
